Organism: Homo sapiens
Source: Comparative Toxicogenomics Database

Marker or mechanism genes (5):
- CSF3 (colony stimulating factor 3): PMID 17047649, 7543699
- CSF2 (colony stimulating factor 2): PMID 8120554
- IL1B (interleukin 1 beta): PMID 20844880
- MTHFR (methylenetetrahydrofolate reductase): PMID 17488658
- IL10 (interleukin 10): PMID 20881642

Therapeutic target genes (3):
- IL1RN (interleukin 1 receptor antagonist): PMID 20844880
- TGFA (transforming growth factor alpha): PMID 18803016
- TFF3 (trefoil factor 3): PMID 19636011

Disease: Mucositis
Identifier: MESH:D052016
